Transcription factor: MAF (MAF bZIP transcription factor)
Species: Homo sapiens
Database: ChEA3 tissue library, innate immunity
Content: genes co-expressed with the factor in samples of this tissue

Co-expressed genes (300):
EPS15, RHOBTB1, TDRKH, RAP2A, APPL2, PJA2, IGF2BP2, TP53INP1, FAM199X, GATM, PARG, SLC40A1, ZNF704, SMAD1, SEPTIN2, AKAP11, F13A1, TM9SF3, ITSN1, LGR4, DNM1, ANKS1A, ABL1, BACE1, CCDC85A,
DPY19L1, PROS1, PDGFC, DOCK1, SEC14L1, NYNRIN, CUL4B, GABRA3, PLEKHG5, ZSCAN26, DENND11, DIP2A, CMIP, GSTA4, ADAM23, NLK, SMAD5, APBA1, CBX1, VGLL4, MGAT5, MMD, KIRREL1, ASPNAT, ADCY6,
SPIN1, CMTM4, QKI, ZFP90, P4HA1, ALKBH5, SMARCA1, TMOD2, SPAST, MSL1, CFL2, TBC1D14, NDFIP1, SERINC1, UACA, RFPL1, IPMK, B3GALNT1, ARHGAP35, DENND2B, SIPA1L2, TTC9, CCDC112, CTPS2, LAPTM4B,
DTNA, ZMAT3, KCNMB4, CLCN3, ZMYM2, SYT1, RABEP1, NUAK1, EPN2, CLTC, YES1, RNF182, ANKRD12, TMEM65, RERE, USP22, GPRC5B, KDM3B, CASD1, ARMCX3, DPY19L4, PRICKLE2, BCL9, PUM2, NUDT3,
PPP1CB, ACBD5, KLHDC2, GXYLT1, TRIB2, FBXO11, SCG2, RHOBTB3, GNG12, SPARC, LSM14B, CDC42BPA, PRKAB2, RCBTB1, MAGEF1, PAFAH1B1, NUCKS1, CANX, PGM2L1, INSIG2, AC011043.1, RABGAP1, BEX3, ATAD1, DYNC1LI2,
KDM3A, DHX40, GAP43, DLG4, ANTXR1, COLGALT2, EXD2, B4GAT1, RNF20, PLS3, TCAF1, UBE3A, FAM168A, KTN1, ID4, MAGED2, CCDC3, PTPN11, LSM14A, CNN3, CDH2, CAMK2D, EIF4G3, SCAMP1, RALGPS2,
ANKRD50, TMCC1, EPS8, MBOAT2, NDN, ADD1, CECR2, FRMD4A, NUMA1, MRFAP1, CD24, PIP4K2B, WSB1, SLC22A23, MAP9, PDE3A, GNAI1, TUSC3, PDE9A, PCMTD2, ATRX, SLC39A10, ENAH, GOLM1, DIP2C,
EDIL3, FAM171A1, COL5A2, LRRC4, STAU2, FARP1, SHROOM2, DOCK7, HMGN1, FBXW11, GOLIM4, TRIM9, DAB1, GNG2, MAGED1, PON2, MATR3, AP2B1, LAMB2, AGAP1, DIRAS1, TSPAN7, TTC3, LCA5, SEPTIN7,
HLTF, ZMYND11, RP11-382A20.3, DOK4, CDK19, CASK, PHF21B, CLSTN1, ARPP19, PNMA8A, EGLN1, STK36, PCDHB2, TCF12, CNTNAP2, MXI1, YWHAH, KCTD3, FER, PRKCI, CD200R1, SCRN1, MEGF8, PCDHB10, TRPC1,
CXADR, EID1, ADAMTS3, TCEAL4, IGDCC4, FGF11, VANGL2, TMEM63C, ZIC2, SORBS1, RAB6A, BTBD10, ZNF354C, TMEM263, FAM171B, KLF7, GSK3B, DENND2A, FEZ1, SPTBN1, NAP1L2, PCDH7, PGAP4, INA, PARD3,
MYH10, IL17D, DCLK1, CEP250, LIX1L, ETV1, HTATSF1, BTF3L4, SLC25A4, TSPAN5, ACSS3, ENO2, FKBP9, ABI2, MYH7, ARVCF, GAB1, POU3F3, SLAIN1, WASF3, NAPB, JAM3, CDKN1B, DZIP3, UNC119B,
NCAM2, EXTL3, PCDHGB4, ABCA8, MEIS3, SGCB, PFN2, GSPT2, LAMA2, PCDHGB7, SPECC1L, MAGED4B, KIAA0408, TRAM1L1, NUDT11, P3H3, PDZRN3, PTPN21, NDRG4, BBS2, HSDL1, MPDZ, RNF38, PGAP1, PREPL
